Compounds and their targets, Probes & Drugs
Organism: Homo sapiens
Each line gives the genes, then the name.

EGFR (covalent; biochemical pActivity 5.62; cellular pActivity 5.62) -> PD139292
EGFR (covalent; biochemical pActivity 5.64) -> PD136604
EGFR (covalent; biochemical pActivity 5.64; cellular pActivity 5.64); ERBB2 (covalent; biochemical pActivity 5.06) -> PD135870
EGFR (covalent; biochemical pActivity 5.65) -> PD136606
EGFR (covalent; biochemical pActivity 5.66; cellular pActivity 5.43) -> PD138794
EGFR (covalent; biochemical pActivity 5.68) -> PD139022
EGFR (covalent; biochemical pActivity 5.71; cellular pActivity 5.71) -> PD138920
EGFR (covalent; biochemical pActivity 5.72; cellular pActivity 5.72); ERBB2 (covalent; biochemical pActivity 5.11) -> PD135874
EGFR (covalent; biochemical pActivity 5.74) -> PD139005
EGFR (covalent; biochemical pActivity 5.74; cellular pActivity 5.74) -> PD135744
EGFR (covalent; biochemical pActivity 5.76; cellular pActivity 5.76) -> PD138764
EGFR (covalent; biochemical pActivity 5.76; cellular pActivity 5.76) -> PD138766
EGFR (covalent; biochemical pActivity 5.77) -> PD139013
EGFR (covalent; biochemical pActivity 5.77; cellular pActivity 5.77) -> PD138746
EGFR (covalent; biochemical pActivity 5.78) -> PD139012
EGFR (covalent; biochemical pActivity 5.79; cellular pActivity 5.79); ERBB2 (covalent; biochemical pActivity 5.35) -> PD135887
EGFR (covalent; biochemical pActivity 5.7; cellular pActivity 5.7) -> PD138919
EGFR (covalent; biochemical pActivity 5.81) -> PD139007
EGFR (covalent; biochemical pActivity 5.87) -> PD139001
EGFR (covalent; biochemical pActivity 5.8; cellular pActivity 5.8); ERBB2 (covalent; biochemical pActivity 5.53) -> PD135881
EGFR (covalent; biochemical pActivity 5.91; cellular pActivity 5.91) -> PD135742
EGFR (covalent; biochemical pActivity 5.92) -> PD139000
EGFR (covalent; biochemical pActivity 5.92; cellular pActivity 5.78) -> PD138806
EGFR (covalent; biochemical pActivity 5.92; cellular pActivity 5.79) -> PD138796
EGFR (covalent; biochemical pActivity 5.96); FLT3 (biochemical pActivity 7.31); BLK (biochemical pActivity 6.1) -> PD070152
EGFR (covalent; biochemical pActivity 5.9; cellular pActivity 5.9) -> PD138921
EGFR (covalent; biochemical pActivity 6.01) -> PD139018
EGFR (covalent; biochemical pActivity 6.02); MAP2K7 (inhibitor; covalent; biochemical pActivity 7.52) -> PD137474
EGFR (covalent; biochemical pActivity 6.02; cellular pActivity 6.02); ERBB2 (covalent; biochemical pActivity 6.52) -> PD135865
EGFR (covalent; biochemical pActivity 6.03; cellular pActivity 5.89) -> PD138803
EGFR (covalent; biochemical pActivity 6.03; cellular pActivity 6.03); ERBB2 (covalent; biochemical pActivity 6.35) -> PD135867
EGFR (covalent; biochemical pActivity 6.04; cellular pActivity 6.04); ERBB2 (covalent; biochemical pActivity 5.67) -> PD135883
EGFR (covalent; biochemical pActivity 6.05) -> PD136109
EGFR (covalent; biochemical pActivity 6.05) -> PD136119
EGFR (covalent; biochemical pActivity 6.05); ERBB2 (covalent; biochemical pActivity 5.83) -> PD136040
EGFR (covalent; biochemical pActivity 6.05; cellular pActivity 6.05) -> PD138759
EGFR (covalent; biochemical pActivity 6.06) -> PD136679
EGFR (covalent; biochemical pActivity 6.07) -> PD136093
EGFR (covalent; biochemical pActivity 6.08) -> PD136737
EGFR (covalent; biochemical pActivity 6.08) -> PD139017
